Organism: Homo sapiens
Source: DoRothEA, low-confidence levels D and E
Confidence scale: A (highest, curated) to E (lowest, predicted from motifs or co-expression)

Confidence E, positive mode of regulation (454):
AAMP, AAR2, ABCF3, ABHD8, ABRAXAS2, ABT1, ACTL10, ADCK5, ADPRS, AGFG2, AGPAT2, AKAP8, AKT1S1, ALKBH4, AMBRA1, AMDHD2, AP2A1, AP5Z1, ARF5, ARFGAP2, ARHGAP1, ARHGEF18, ARMC5, ARMC7, ARPC4,
ASB6, ASCC2, ATF6B, ATG13, ATG16L1, ATG4D, ATG9A, ATP13A1, ATP6V0D1, B3GALT4, B3GALT6, BAG6, BAP1, BET1L, BHLHE40, BLOC1S3, BLOC1S4, BOLA1, BORCS6, BRF2, BRMS1, BRPF1, C11orf68, C11orf98, C18orf21,
C19orf25, C19orf48P, C6orf47, CACTIN, CAPN1, CCAR2, CCDC106, CCDC12, CCDC137, CCDC71, CD2BP2, CENPB, CHAF1A, CHERP, CHMP1A, CHMP6, CHTF8, CLP1, CLPP, CLPTM1, CNOT11, COASY, COMMD5, COPE, CORO1B,
CPTP, CSK, CSKMT, CSTF1, CTDP1, CTDSP1, CYB561D1, CYTH2, DAGLB, DALRD3, DAXX, DBNL, DCAF11, DCAF15, DCXR, DDA1, DDX28, DDX49, DGCR2, DNTTIP1, DOHH, DOLK, DPF2, DPM2, DUS3L,
DUSP7, E2F4, EDC3, EIF1AD, EIF6, ELOF1, ELOVL1, ELP5, EPN1, ESS2, EXOSC4, FADD, FAM174C, FAM32A, FBRS, FBXL15, FBXL19, FBXO46, FBXW9, FIZ1, FKBPL, FRAT1, FRAT2, FZR1, GALK1,
GCC1, GEMIN7, GFER, GGA1, GID8, GMEB2, GNB2, GPAA1, GPANK1, GPATCH3, GPN2, GRK6, GRWD1, GTF2F1, GTF3C5, GUCD1, H2AX, HDHD5, HGH1, HGS, HIPK3, HOMEZ, HPS1, HPS6, IDH3B,
IKBKG, IMP3, INKA1, INTS5, IRF2BP1, ISY1, ITPA, JAGN1, JMJD4, JOSD2, JTB, KCTD5, KEAP1, KLF16, KTI12, LCMT1, LCMT2, LENG9, LMAN2, LRRC47, LYPLA2, MAD2L1BP, MAP1S, MAP2K2, MAP3K11,
MAPK7, MCAT, MCM5, MCRS1, MED11, MED15, MED16, MED18, MED19, MED22, MED8, MED9, MEN1, MEPCE, MLST8, MOB3A, MOCS3, MPG, MRM3, MRPL2, MRPL4, MRPL44, MRPS12, MRPS2, MSRB1,
MTG2, MTMR14, MTX1, MUL1, MYG1, NAA60, NACC1, NAGPA, NAIF1, NCBP2AS2, NCOA5, NDUFS3, NELFA, NELFB, NFKBIB, NKIRAS2, NLRX1, NOSIP, NR1H2, NR2F6, NSUN5, NT5C, NUBP2, NUDT22, ORAI3,
OTUB1, OXLD1, PARS2, PCGF1, PCNX3, PDRG1, PELP1, PES1, PEX16, PGLS, PHRF1, PI4K2A, PIH1D1, PIN1, PMPCA, POLD4, POLDIP3, POLR2E, POLRMT, POP4, PPP1CA, PPP1R37, PPP2R1A, PPP4C, PRCC,
PRPF19, PRPF31, PRRG2, PSMG3, PTCD1, PTPA, PWWP2B, PYCR3, PYM1, R3HCC1, RAB35, RAB40C, RALY, RANBP3, RAVER1, RBM15B, RBM42, RCC1L, REXO1, RHBDD2, RHBDD3, RIC8A, RNF113A, RNF167, RNF220,
RNF25, RNF26, RNFT1, RNH1, RNPEPL1, RPL13A, RPL7A, RPL8, RPLP1, RPP21, RPP25L, RPP38, RPS19, RPS19BP1, RPS28, RPS5, RPS6KB2, RPUSD1, RPUSD2, RRP1, RTCB, RUVBL2, SART1, SCAF1, SCAMP2,
SCAMP3, SCAND1, SCAP, SCNM1, SCYL1, SDF4, SDHAF1, SDHAF2, SELENOH, SETD1A, SF3B4, SF3B5, SGTA, SIRT6, SIRT7, SLC10A3, SLC25A11, SLC35A4, SLC35C1, SLC35E4, SLC35F6, SLC35H1, SLC3A2, SLC52A2, SLC61A1,
SLC66A1, SMARCB1, SMPD1, SNAPC4, SNX11, SPATA2, SPSB2, SSNA1, SSU72, STK16, SUPT5H, SURF1, SURF2, SURF6, SUV39H1, TACO1, TADA3, TAF6L, TARBP2, TBC1D22A, TBCC, TBL2, TBL3, TEX264, TFIP11,
TFPT, THAP7, TIGD5, TIMM22, TIMM29, TMEM101, TMEM102, TMEM115, TMEM127, TMEM129, TMEM222, TMEM223, TMEM250, TMEM39B, TMUB2, TOE1, TOLLIP, TOM1, TOR2A, TPRN, TRADD, TRAPPC14, TRIM11, TRIM28, TRMT61A,
TSC22D4, TSFM, TSLIG3C, TSSC4, TSSK6, TTC38, TUSC2, TWNK, TXN2, UBAC2, UBE2J2, UBE2Q1, UBL4A, UBOX5, UBTD1, UBXN6, UCK1, UNC93B1, UQCC4, URM1, VPS25, VPS51, VPS72, WDR24, WDR74,
WHR1, XAB2, YDJC, YIPF3, YJU2, YKT6, YTHDF2, ZBTB3, ZBTB45, ZBTB7A, ZBTB7B, ZC3H10, ZC3H3, ZC3H4, ZDHHC12, ZMAT5, ZNF16, ZNF212, ZNF213, ZNF282, ZNF296, ZNF3, ZNF319, ZNF324, ZNF446,
ZNF48, ZNF513, ZNF526, ZNF57, ZNF574, ZNF579, ZNF581, ZNF622, ZNF628, ZNF629, ZNF646, ZNF653, ZNF668, ZNF687, ZNF691, ZNF703, ZNF746, ZNF747, ZNF764, ZNF768, ZNF777, ZNF786, ZNF787, ZNF79, ZNF865,
ZNHIT1, ZNHIT2, ZSWIM1, ZSWIM3

Transcription factor: ZNF408 (zinc finger protein 408)
